GO term: histone H4 acetyltransferase activity
Species: Sus scrofa
Database: Gene Ontology annotations
Description: Catalysis of the reaction: acetyl-CoA + histone H4 = CoA + acetyl-histone H4.
Identifier: GO:0010485
Synonyms: H4 histone acetylase activity; H4 histone acetyltransferase activity
Parent terms: is a histone acetyltransferase activity
Child terms with annotated genes: histone H4K5 acetyltransferase activity (6); histone H4K8 acetyltransferase activity (6); histone H4K12 acetyltransferase activity (7); histone H4K16 acetyltransferase activity (3)
Aspect: molecular function
Evidence codes: IBA biological aspect of ancestor; IEA electronic annotation

Genes annotated directly (5):
- HAT1 (histone acetyltransferase 1): enables, IBA
- ING3 (inhibitor of growth family member 3): contributes to, IEA
- KAT7 (lysine acetyltransferase 7): enables, IBA
- NAA40 (N-alpha-acetyltransferase 40, NatD catalytic subunit): enables, IEA; IBA
- USP22 (ubiquitin specific peptidase 22): contributes to, IEA

Genes annotated directly: enables, IEA (5):
- ATF2 (activating transcription factor 2)
- EP300 (E1A binding protein p300)
- KAT5 (lysine acetyltransferase 5)
- NAA50 (N-alpha-acetyltransferase 50, NatE catalytic subunit)
- NAA60 (N-alpha-acetyltransferase 60, NatF catalytic subunit)

Further genes annotated to more specific terms (6):
BRPF3, BRD1, JADE1, MEAF6, KAT8, ACRBP
